Phenotype: Flattened femoral epiphysis
Species: Homo sapiens
Database: Human Phenotype Ontology gene annotations
Description: An abnormal flattening of an epiphysis of femur.
Identifier: HP:0030289
Synonyms: Flattended end part of thigh bone
Parent terms: is a Flattened epiphysis
Child terms with annotated genes: Flat capital femoral epiphysis (12); Flat distal femoral epiphysis (1)

Genes with this phenotype in their diseases (2):
- SLC26A2 (solute carrier family 26 member 2): Multiple epiphyseal dysplasia type 4 (ORPHA:93307, frequent)
- TRPV4 (transient receptor potential cation channel subfamily V member 4): Spondylometaphyseal dysplasia, Kozlowski type (ORPHA:93314, occasional)

Further genes annotated to more specific terms (11):
- TONSL (tonsoku like, DNA repair protein)
- SLC39A13 (solute carrier family 39 member 13)
- CCN6 (cellular communication network factor 6)
- GNPTG (N-acetylglucosamine-1-phosphate transferase subunit gamma)
- KIF22 (kinesin family member 22)
- COL2A1 (collagen type II alpha 1 chain)
- TRPS1 (transcriptional repressor GATA binding 1)
- ACAN (aggrecan)
- UFSP2 (UFM1 specific peptidase 2)
- TBX4 (T-box transcription factor 4)
- COL9A1 (collagen type IX alpha 1 chain)
